Compounds and their targets, Probes & Drugs
Organism: Homo sapiens

PD084127: KDR (biochemical pActivity 5.0); SRC (cellular pActivity 7.8)
PD181685: KDR (biochemical pActivity 5.01); EGFR (biochemical pActivity 5.12; cellular pActivity 7.16); PDGFRB (cellular pActivity 4.83)
SU5205: KDR (biochemical pActivity 5.02)
PD084467: KDR (biochemical pActivity 5.2); SRC (biochemical pActivity 8.0; cellular pActivity 7.22)
GW642125X: KDR (biochemical pActivity 5.26); PDGFRB (inhibitor; biochemical pActivity 5.81)
PD085146: KDR (biochemical pActivity 5.26); SRC (biochemical pActivity 8.3; cellular pActivity 7.16)
TPKI-38: KDR (biochemical pActivity 5.28)
PD083204: KDR (biochemical pActivity 5.29); KIT (biochemical pActivity 5.97); MAPK14 (biochemical pActivity 8.72)
PD180904: KDR (biochemical pActivity 5.31); AURKA (biochemical pActivity 5.9); AURKB (biochemical pActivity 6.7)
PD181736: KDR (biochemical pActivity 5.32); KIT (biochemical pActivity 5.13); FLT3 (biochemical pActivity 7.37)
PD081923: KDR (biochemical pActivity 5.38); ALK (biochemical pActivity 8.28)
TPKI-72: KDR (biochemical pActivity 5.38); AURKB (inhibitor; biochemical pActivity 6.21)
TPKI-71: KDR (biochemical pActivity 5.41)
PD085395: KDR (biochemical pActivity 5.44); SRC (biochemical pActivity 7.82; cellular pActivity 6.92)
PD218430: KDR (biochemical pActivity 5.46)
PD083956: KDR (biochemical pActivity 5.5); ALK (biochemical pActivity 8.62)
PD083574: KDR (biochemical pActivity 5.54); SRC (biochemical pActivity 7.7; cellular pActivity 6.92)
PD084562: KDR (biochemical pActivity 5.55); SRC (biochemical pActivity 8.1; cellular pActivity 7.16)
PD081017: KDR (biochemical pActivity 5.57); SRC (cellular pActivity 7.7)
PD178076: KDR (biochemical pActivity 5.57); TEK (biochemical pActivity 4.75)
PD085128: KDR (biochemical pActivity 5.6); ALK (biochemical pActivity 7.17)
PD084599: KDR (biochemical pActivity 5.7); SRC (cellular pActivity 7.66)
PD083462: KDR (biochemical pActivity 5.72); SRC (cellular pActivity 7.52)
PD181797: KDR (biochemical pActivity 5.75)
PD181789: KDR (biochemical pActivity 5.8)
PD178041: KDR (biochemical pActivity 5.85)
PD181501: KDR (biochemical pActivity 5.92)
PD235484: KDR (biochemical pActivity 5.92); FGFR2 (covalent; biochemical pActivity 7.66)
PD082708: KDR (biochemical pActivity 5.92); SRC (cellular pActivity 7.3)
PD180084: KDR (biochemical pActivity 6.0)
PD182314: KDR (biochemical pActivity 6.0)
PD183334: KDR (biochemical pActivity 6.0)
PD180078: KDR (biochemical pActivity 6.0); CDK1 (biochemical pActivity 5.46)
PD082462: KDR (biochemical pActivity 6.0); SRC (cellular pActivity 7.3)
PD085052: KDR (biochemical pActivity 6.05); ALK (biochemical pActivity 7.36)
PD081574: KDR (biochemical pActivity 6.05); EGFR (biochemical pActivity 8.04)
PD085315: KDR (biochemical pActivity 6.05); SRC (biochemical pActivity 8.22; cellular pActivity 7.16)
PD179995: KDR (biochemical pActivity 6.06); FLT1 (cellular pActivity 4.84); FLT4 (cellular pActivity 4.84)
PD134527: KDR (biochemical pActivity 6.09); PDGFRB (biochemical pActivity 7.19)
CH5424802 analog: KDR (biochemical pActivity 6.12); KIT (biochemical pActivity 5.52); ALK (biochemical pActivity 7.8)
